CALN1 (Homo sapiens): relations recorded in MSigDB transcription factor motif sets

CALN1 has its expression controlled by CEBPA; CUX1; ETS2; FOXO4; GFI1; LHX3; MAF; MAZ; MYOD1; ONECUT1; SRF; TCF3; VSX1.